Organism: Homo sapiens
Source: Harmonizome dataset MotifMap Predicted Transcription Factor Targets
Set type: transcription factor
Association: target gene-transcription factor associations predicted using known transcription factor binding site motifs
Measurement: association by computational motif search

Genes (2):
LINC00470 MITF

Set: Lhx4
LIM homeobox 4. This gene encodes a member of a large protein family which contains the LIM domain, a unique cysteine-rich zinc-binding domain. The encoded protein is a transcription factor involved in the control of differentiation and development of the pituitary gland. Mutations in this gene cause combined pituitary hormone deficiency 4. [provided by RefSeq, Dec 2010] (NCBI Entrez Gene Database, 89884)
